Gene set: REACTOME_METAL_ION_SLC_TRANSPORTERS
Species: Homo sapiens
Database: MSigDB 2026.2.Hs, Reactome pathways
Description: Metal ion SLC transporters
Exact source: R-HSA-425410

Members (44):
SLC41A2 SLC8A2 SLC39A7 SLC11A1 SLC30A8 SLC8A3 SRI SLC39A4 SLC39A5 SLC41A1 SLC9A6 SLC8A1 SLC39A2 CALM1 SLC11A2 SLC39A14 SLC39A10 SLC9A3 SLC30A10 SLC39A6 SLC8B1 CP SLC9A2 SLC9A4 SLC24A5
SLC39A8 SLC39A1 SLC40A1 SLC31A1 SLC30A2 SLC39A3 SLC9A9 SLC30A3 SLC24A4 SLC30A1 HEPH SLC9A8 SLC9A5 SLC24A3 SLC9A1 SLC9A7 SLC30A5 SLC24A2 SLC24A1
